Organism: Mus musculus
Source: miEAA, miRTarBase mature

microRNAs (1):
- mmu-miR-362-5p

microRNA set: Gldc
